GO Molecular Function Annotations 2023
Organism: Homo sapiens
Source: Harmonizome
curated annotations of genes with molecular functions

DLD (dihydrolipoyl dehydrogenase activity; Catalysis of the reaction: protein N6-(dihydrolipoyl)lysine + NAD+ = protein N6-(lipoyl)lysine + NADH + H+. (Gene Ontology, GO_0004148))
INPP5K, OCRL, SACM1L, SYNJ1, SYNJ2 (phosphatidylinositol phosphate phosphatase activity; Catalysis of the reaction: phosphatidylinositol phosphate(n) + H2O = phosphatidylinositol phosphate(n-1) + phosphate. This reaction is the removal of a phosphate group from a phosphatidylinositol phosphate. (Gene Ontology, GO_0052866))
ABCC2 (bilirubin transmembrane transporter activity)
SLC35B4 (UDP-xylose transmembrane transporter activity; Catalysis of the transfer of UDP-xylose from one side of the membrane to the other. UDP-xylose is a substance composed of xylose in glycosidic linkage with uridine diphosphate. (Gene Ontology, GO_0005464))
SLC1A4 (L-threonine transmembrane transporter activity; Catalysis of the transfer of L-threonine from one side of a membrane to the other. L-threonine is (2R*,3S*)-2-amino-3-hydroxybutanoic acid. (Gene Ontology, GO_0015195))
ALDH1A2, ALDH3A1, ALDH3A2, ALDH3B1, ALDH3B2 (3-chloroallyl aldehyde dehydrogenase activity; Catalysis of the reaction: 3-chloroallyl aldehyde + H2O = 2 H+ + 2 e- + 3-chloroacrylic acid. (Gene Ontology, GO_0004028))
UROS (uroporphyrinogen-III synthase activity; Catalysis of the reaction: hydroxymethylbilane = H(2)O + uroporphyrinogen III. (Gene Ontology, GO_0004852))
SLC22A13 (nicotinate transmembrane transporter activity; Enables the directed movement of nicotinate into, out of or within a cell, or between cells. (Gene Ontology, GO_0090416))
PRKAA1, PRKAA2, PRKAB1, PRKAB2 (AMP-activated protein kinase activity; Catalysis of the reaction: ATP + a protein = ADP + a phosphoprotein. This reaction requires the presence of AMP. (Gene Ontology, GO_0004679))
SLC75A1 (tetracycline transmembrane transporter activity; Enables the directed movement of tetracycline into, out of or within a cell, or between cells. Tetracycline is a broad spectrum antibiotic that blocks binding of aminoacyl tRNA to the ribosomes of both Gram-positive and Gram-negative organisms (and those of organelles). (Gene Ontology, GO_0008493))
HDAC9, SIRT2, SIRT6, SIRT7 (histone H4K16 deacetylase activity; Catalysis of the reaction: histone H4 N6-acetyl-L-lysine (position 16) + H2O = histone H4 L-lysine (position 16) + acetate. This reaction represents the removal of an acetyl group from lysine at position 16 of the histone H4 protein. (Gene Ontology, GO_0034739))
IGHMBP2, MOV10 (5'-3' RNA helicase activity; Catalysis of the unwinding of an RNA helix in the direction 5' to 3'. (Gene Ontology, GO_0032574))
GBE1 (1,4-alpha-glucan branching enzyme activity; Catalysis of the transfer of a segment of a (1->4)-alpha-D-glucan chain to a primary hydroxyl group in a similar glucan chain. (Gene Ontology, GO_0003844))
EHHADH, HADHA, HSD17B12 (long-chain-3-hydroxyacyl-CoA dehydrogenase activity; Catalysis of the reaction: (S)-3-hydroxyacyl-CoA + NAD(P)+ = 3-oxoacyl-CoA + NAD(P)H + H+, where the acyl group is a long-chain fatty acid residue. A long-chain fatty acid is a fatty acid with a chain length between C13 and C22. (Gene Ontology, GO_0016509))
SIAE (sialate O-acetylesterase activity; Catalysis of the reaction: N-acetyl-O-acetylneuraminate (free or glycosidically bound) + H2O = N-acetylneuraminate + acetate. (Gene Ontology, GO_0001681))
SLC13A2, SLC13A3, SLC25A21 (alpha-ketoglutarate transmembrane transporter activity)
TTLL12 (histone H4K20 trimethyltransferase activity)
CYP2U1, CYP4A22, CYP4F2 (arachidonic acid omega-hydroxylase activity; Catalysis of the reaction: arachidonic acid + O2 + NADPH + H+ = 20-HETE + NADP+ + H2O. Arachidonic acid is also known as (5Z,8Z,11Z,14Z)-icosatetraenoic acid, and 20-HETE is also known as (5Z,8Z,11Z,14Z)-20-hydroxyicosa-5,8,11,14-tetraenoic acid. (Gene Ontology, GO_0052869))
PEX5, PEX5L (peroxisome matrix targeting signal-1 binding; Interacting selectively and non-covalently with a type 1 peroxisome targeting signal, a tripeptide with the consensus sequence (S/A/C)-(K/R/H)-L. (Gene Ontology, GO_0005052))
SLC5A6 (pantothenate transmembrane transporter activity)
SLC25A33, SLC25A36 (pyrimidine nucleotide transmembrane transporter activity; Catalysis of the transfer of a pyrimidine nucleotide, any compound consisting of a pyrimidine nucleoside esterified with (ortho)phosphate, from one side of a membrane to the other. (Gene Ontology, GO_0015218))
ALKBH3 (mRNA N1-methyladenosine dioxygenase activity)
TDP1, TDP2 (tyrosyl-DNA phosphodiesterase activity; Catalysis of the hydrolysis of phosphotyrosyl groups formed as covalent intermediates (in DNA backbone breakage) between a DNA topoisomerase and DNA. (Gene Ontology, GO_0070259))
IMPA1, IMPA2 (inositol monophosphate phosphatase activity; Catalysis of the reaction: myo-inositol phosphate + H2O = myo-inositol + phosphate. (Gene Ontology, GO_0052834))
SLC11A2 (nickel cation transmembrane transporter activity; Catalysis of the transfer of nickel (Ni) cations from one side of a membrane to the other. (Gene Ontology, GO_0015099))
SGPP1, SGPP2 (dihydrosphingosine-1-phosphate phosphatase activity)
SLC1A1, SLC1A2, SLC1A3, SLC1A6, SLC1A7 (high-affinity L-glutamate transmembrane transporter activity; Catalysis of the transfer of a solute or solutes from one side of a membrane to the other according to the reaction: glutamate(out) + H+(out) = glutamate(in) + H+(in). In high-affinity transport the transporter is able to bind the solute even if it is only present at very low concentrations. (Gene Ontology, GO_0005314))
SLC11A2 (cobalt ion transmembrane transporter activity; Catalysis of the transfer of cobalt (Co) ions from one side of a membrane to the other. (Gene Ontology, GO_0015087))
EXO1 (double-stranded DNA 5'-3' exodeoxyribonuclease activity; Catalysis of the sequential cleavage of mononucleotides from a free 5' terminus of a double-stranded DNA molecule. (Gene Ontology, GO_0051908))
EP300 (histone H3K122 acetyltransferase activity)
